Organism: Danio rerio
Source: Alliance of Genome Resources disease annotations
Evidence codes: IEA electronic annotation

Associated genes (2):
- dag1 (dystroglycan 1): implicated via orthology, IEA based on DAG1 (Hsa)
- sgca (sarcoglycan, alpha): implicated via orthology, IEA based on SGCA (Hsa), Sgca (Mmu)

Disease: autosomal recessive limb-girdle muscular dystrophy type 2D
An autosomal recessive limb-girdle muscular dystrophy that has material basis in homozygous or compound heterozygous mutation in the alpha-sarcoglycan gene (SGCA) on chromosome 17q.
Identifier: DOID:0110278
Synonyms: adhalinopathies; alpha-sarcoglycanopathies; alpha-sarcoglycanopathy; DMDA2; Duchenne-like autosomal recessive muscular dystrophy type 2; LGMD2D
Parent terms: is a cardiomyopathy; is a autosomal recessive limb-girdle muscular dystrophy; is a Respiration Disorders
